Organism: Mus musculus
Source: miEAA, GO Annotations indirect mature

microRNAs (44):
- mmu-miR-100-5p
- mmu-miR-1192
- mmu-miR-124-3p
- mmu-miR-124-5p
- mmu-miR-142a-5p
- mmu-miR-145a-5p
- mmu-miR-150-5p
- mmu-miR-202-3p
- mmu-miR-202-5p
- mmu-miR-26b-5p
- mmu-miR-290a-5p
- mmu-miR-292a-5p
- mmu-miR-301b-3p
- mmu-miR-3062-5p
- mmu-miR-3083-5p
- mmu-miR-3110-5p
- mmu-miR-329-3p
- mmu-miR-340-5p
- mmu-miR-343
- mmu-miR-3473c
- mmu-miR-362-3p
- mmu-miR-449a-5p
- mmu-miR-466d-5p
- mmu-miR-466f
- mmu-miR-466f-5p
- mmu-miR-466h-5p
- mmu-miR-466i-5p
- mmu-miR-466j
- mmu-miR-466k
- mmu-miR-466m-5p
- mmu-miR-466n-5p
- mmu-miR-466q
- mmu-miR-484
- mmu-miR-495-3p
- mmu-miR-5123
- mmu-miR-5125
- mmu-miR-5127
- mmu-miR-539-5p
- mmu-miR-669m-5p
- mmu-miR-712-5p
- mmu-miR-741-3p
- mmu-miR-762
- mmu-miR-99a-5p
- mmu-miR-99b-5p

microRNA set: positive regulation of chondrocyte proliferation (GO:1902732)
